Organism: Mus musculus
Source: Rat Genome Database Pathway Ontology annotations
Evidence codes: ISO sequence orthology; TAS traceable author statement

Genes annotated directly (49):
- Akap14 (A kinase anchor protein 14): ISO PMID:14715913; ISO PMID:19319965
- Pde8a (phosphodiesterase 8A): ISO PMID:17376027
- Akap5 (A kinase anchor protein 5): ISO PMID:14715913; ISO PMID:19319965
- Pde1b (phosphodiesterase 1B, Ca2+-calmodulin dependent): ISO PMID:17376027
- Prkar1b (protein kinase, cAMP dependent regulatory, type I beta): ISO PMID:14715913
- Akap13 (A kinase anchor protein 13): ISO PMID:14715913; ISO PMID:19319965
- Prkar1a (protein kinase, cAMP dependent regulatory, type I, alpha): ISO PMID:14715913
- Prkar2a (protein kinase, cAMP dependent regulatory, type II alpha): ISO PMID:14715913
- Akap12 (A kinase anchor protein 12): ISO PMID:14715913; ISO PMID:19319965
- Prkar2b (protein kinase, cAMP dependent regulatory, type II beta): ISO PMID:14715913
- Akap1 (A kinase anchor protein 1): ISO PMID:14715913; ISO PMID:19319965
- Akap8 (A kinase anchor protein 8): ISO PMID:14715913; ISO PMID:19319965
- Glp1r (glucagon-like peptide 1 receptor): ISO PMID:10446905
- Pde3b (phosphodiesterase 3B, cGMP-inhibited): ISO PMID:17376027
- Adcy1 (adenylate cyclase 1): TAS PMID:18948702
- Adcy4 (adenylate cyclase 4): ISO PMID:18948702
- Akap10 (A kinase anchor protein 10): ISO PMID:14715913; ISO PMID:19319965
- Pde4a (phosphodiesterase 4A, cAMP specific): ISO PMID:17376027
- Adcy2 (adenylate cyclase 2): ISO PMID:18948702
- Pde4b (phosphodiesterase 4B, cAMP specific): ISO PMID:17376027
- Adcy8 (adenylate cyclase 8): TAS PMID:18948702
- Adcy3 (adenylate cyclase 3): TAS PMID:18948702
- Pde2a (phosphodiesterase 2A, cGMP-stimulated): ISO PMID:17376027
- Adcy10 (adenylate cyclase 10): TAS PMID:18948702
- Prkacb (protein kinase, cAMP dependent, catalytic, beta): ISO PMID:14715913
- Pde4d (phosphodiesterase 4D, cAMP specific): ISO PMID:11296225; ISO PMID:17376027
- Pde1a (phosphodiesterase 1A, calmodulin-dependent): ISO PMID:17376027
- Akap3 (A kinase anchor protein 3): ISO PMID:14715913; ISO PMID:19319965
- Adcy5 (adenylate cyclase 5): TAS PMID:18948702
- Adcy9 (adenylate cyclase 9): TAS PMID:18948702
- Akap9 (A kinase anchor protein 9): ISO PMID:14715913; ISO PMID:19319965
- Akap11 (A kinase anchor protein 11): ISO PMID:14715913; ISO PMID:18385542; ISO PMID:19319965
- Pde10a (phosphodiesterase 10A): ISO PMID:17376027
- Pde1c (phosphodiesterase 1C): ISO PMID:17376027
- Pde7b (phosphodiesterase 7B): ISO PMID:17376027
- Pde3a (phosphodiesterase 3A, cGMP inhibited): ISO PMID:17376027
- Pde7a (phosphodiesterase 7A): ISO PMID:17376027
- Akap4 (A kinase anchor protein 4): ISO PMID:14715913; ISO PMID:19319965
- Ezr (ezrin): ISO PMID:14715913
- Pde4c (phosphodiesterase 4C, cAMP specific): ISO PMID:17376027
- Pde11a (phosphodiesterase 11A): ISO PMID:17376027
- Pde8b (phosphodiesterase 8B): ISO PMID:17376027
- Adcy7 (adenylate cyclase 7): ISO PMID:18948702
- Akap6 (A kinase anchor protein 6): ISO PMID:11296225; ISO PMID:14715913; ISO PMID:19319965
- Crhr2 (corticotropin releasing hormone receptor 2): ISO PMID:15911134
- Akap7 (A kinase anchor protein 7): ISO PMID:14715913; ISO PMID:17901878; ISO PMID:19319965
- Pakap (paralemmin A kinase anchor protein): ISO PMID:14715913; ISO PMID:19319965
- Adcy6 (adenylate cyclase 6): TAS PMID:18948702; ISO PMID:15579502
- Prkaca (protein kinase, cAMP dependent, catalytic, alpha): ISO PMID:14715913

Pathway: protein kinase A (PKA) signaling pathway
Protein kinase A (PKA) signaling is a widely used intracellular pathway and the major route for channeling the cAMP signal. cAMP is regulated by adenylyl cyclases that produce it and phosphodiesterases that hydrolyze it. Compartmentalization of PKA signaling is mediated by the AKAP family of scaffold proteins that bring together the kinase, cAMP modulators and sometimes the targets.
Identifier: PW:0000543
Parent terms: is a signaling pathway involving second messengers; is a serine/threonine-specific kinase mediated signaling pathway
